Disease: Nicolaides-Baraitser syndrome
Species: Caenorhabditis elegans
Database: Alliance of Genome Resources disease annotations
Description: A syndrome that is characterized by severely impaired intellectual development, early-onset seizures, short stature, dysmorphic facial features, and sparse hair and that has material basis in heterozygous mutation in the SMARCA2 gene on chromosome 9p24.
Identifier: DOID:0081441
Synonyms: intellectual disability-sparse hair-brachydactyly syndrome; NBS; NCBRS; sparse hair and mental retardation; sparse hair-impaired intellectual development syndrome
Parent terms: is a autosomal dominant disease; is a intellectual disability; is a syndrome; is a hypotrichosis; is a Congenital Foot Deformities; is a Facies
Evidence codes: IEA electronic annotation

Associated genes (1):
- swsn-4 (SWI/SNF chromatin remodeling complex core catalytic subunit swsn-4): implicated via orthology, IEA based on SMARCA2 (Hsa), brm (Dme)
